Disease: Adult Fanconi syndrome
Species: Homo sapiens
Database: DisGeNET, all sources
UMLS: C0341703
Class: Disease or Syndrome

Score 0.3 or more (4):
EHHADH, SLC34A1, GPX3, SLC2A2

Score 0.1 to 0.3 (21):
- LRP2 (LDL receptor related protein 2)
- CTNS (cystinosin, lysosomal cystine transporter)
- HNF4A (hepatocyte nuclear factor 4 alpha)
- OCRL (OCRL inositol polyphosphate-5-phosphatase)
- BCS1L (BCS1 ubiquinol-cytochrome c reductase complex chaperone)
- CLCNKB (chloride voltage-gated channel Kb)
- COX6B1 (cytochrome c oxidase subunit 6B1)
- COX8A (cytochrome c oxidase subunit 8A)
- COX10 (cytochrome c oxidase assembly factor heme A:farnesyltransferase COX10)
- FAH (fumarylacetoacetate hydrolase)
- MT-TN (mitochondrially encoded tRNA asparagine)
- MT-TS1 (mitochondrially encoded tRNA serine 1 (UCN))
- SCO1 (synthesis of cytochrome C oxidase 1)
- SLC12A3 (solute carrier family 12 member 3)
- HNF1B (HNF1 homeobox B)
- FASTKD2 (FASTK mitochondrial RNA regulator 2)
- TACO1 (translational activator of cytochrome c oxidase I)
- COA8 (cytochrome c oxidase assembly factor 8)
- COX14 (cytochrome c oxidase assembly factor COX14)
- COX20 (cytochrome c oxidase assembly factor COX20)
- PET100 (PET100 cytochrome c oxidase chaperone)

Score below 0.1, mostly text-mined (7):
- CTSD (cathepsin D)
- IGSF3 (immunoglobulin superfamily member 3)
- IGF2R (insulin like growth factor 2 receptor)
- MYO5B (myosin VB)
- NAGLU (N-acetyl-alpha-glucosaminidase)
- SCN7A (sodium voltage-gated channel alpha subunit 7)
- NBAS (NBAS subunit of NRZ tethering complex)
